microRNA set: AUUGGGA
Species: Rattus norvegicus
Database: miEAA, miRBase Seed family mature

microRNAs (1):
rno-miR-450a-3p
